# monocarboxylic acid catabolic process (GO:0072329)

Organism: Caenorhabditis elegans
Source: WormEnrichr library GO Biological Process 2018
Set type: genes annotated to a Gene Ontology biological process

Genes (10):
C17C3.1, C17C3.3, C27A7.5, C37H5.13, cec-10, D2021.4, F25E2.3, gta-1, lpin-1, Y87G2A.2
